Disease: ovarian dysgenesis 1
Species: Caenorhabditis elegans
Database: Alliance of Genome Resources disease annotations
Description: A 46 XX gonadal dysgenesis that has material basis in homozygous or compound heterozygous mutation in the gene encoding follicle-stimulating hormone receptor on chromosome 2p16.
Identifier: DOID:0080493
Synonyms: hypergonadotropic ovarian failure; ODG1; ovarian dysgenesis, hypergonadotropic, autosomal recessive; ovarian dysgenesis, hypergonadotropic, with normal karyotype; ovarian dysgenesis I
Parent terms: is a autosomal recessive disease; is a 46 XX gonadal dysgenesis
Evidence codes: IEA electronic annotation

Associated genes (1):
- fshr-1 (G-protein coupled receptors family 1 profile domain-containing protein): implicated via orthology, IEA based on FSHR (Hsa)
